Set: Chloroplast envelope
Species: Homo sapiens
Database: Enrichr library Jensen COMPARTMENTS
Set type: proteins located in a subcellular compartment
Resource: http://compartments.jensenlab.org/

Genes (242):
PYGM ALAD FECH PNKD MC5R RPL23A MC3R TRO IL20RA SLC25A1 MPC1 DECR1 NAA15 SLC26A2 C1S AFM CD248 DLD MYDGF NALF2 MAMLD1 CALM2 OPRM1 GPI HSPA4
WDTC1 TP53 OPN1SW SPINT2 SERPINA1 SLC6A3 UMPS GBX1 SLC45A3 IL19 NME3 APEX1 POU5F1 PLK1 SPOCK1 PRAC1 RHCE ABCB1 WWP2 TXNDC9 CXCR4 SOX2 IFT80 NANOG HMBS
BATF PTX4 PLXDC1 PES1 ADA ARHGEF17 SFI1 CACNB3 CALM3 CYP26A1 AK8 RAB15 HSPB8 PAH SAMHD1 MOXD1 SLC4A4 IGF2BP3 FSD1 NUMB SLC25A46 HOXA4 RETREG1 KNG1 CRB2
TAF2 F2 COQ9 PBX3 APOE TUBA4A MT-CO3 EFS CCN6 RHBDF2 RASD2 LYPD4 BGLAP ITGB3 HSP90AA1 TYRO3 NUDT3 ADSL LMX1B PRRT2 GREM2 SLC25A3 CD44 CD47 NPFF
USP21 U5 HNF1A SERPINA10 DESI2 ST6GALNAC1 SYNRG SP100 PDCD10 PNLIP ITGA6 HIF3A SLC13A5 RHBDL1 EPCAM PNMA1 ELK4 STOM AP1AR AKT1 CALM1 SNORA80E CTSC ZNF346 MLX
PROM1 CYP27A1 MYMK PGAM2 FARP1 GZMM HSA-LET-7C-5P A4GALT TTPA HOXD12 RRS1 ZSWIM2 IRGC NTHL1 DGKQ ABCC2 STAT3 UBR1 SLC22A3 IL20RB YAP1 SLC4A8 SLC26A3 DRD2 IGLL5
CPT1A TIMM8B COMMD3 KANTR MGAM ADAR F5 CACNA2D1 ITPA PLAG1 PHOSPHO2 GDPGP1 GPA33 AGL ADIPOQ PSENEN ERBB2 MAPK8IP1 EPHA2 CA7 POLR2E CYP19A1 SNORA22 TYRP1 DRD4
XK HDC TMF1 CRYZ ZMYM2 LTC4S CTBS AFF2 ABCA1 PYCR1 CMKLR1 PNMA6B CPOX PTTG1IP ZFHX4 DELEC1 CHRM2 PRPF18 TOB2 KRT75 FGFR2 NAT8 HSA-MIR-10B-5P SCNN1B ALLC
OXT CREM APOBEC3G BDKRB1 EXT1 TRPC4 CIC HSA-MIR-424-5P STX8 MC4R SAMM50 LRRC25 BMI1 CCR10 NLE1 MSC ALDH1A3 MT-CYB WFS1 NPFFR2 IGLL1 CTPS1 NOTCH1 INS FZD8
BARX1 IL6 BAG6 ADCY5 SRR ALDH1A1 SLITRK1 PRDM10 GRPEL1 NOS1AP ABCG2 GSTO2 SCD NPFFR1 HOXD10 VIT CHURC1
